CNPPD1 (Homo sapiens): relations recorded in curated interaction databases

CNPPD1 interacts with CDK5 (IntAct/BioGRID) [PMID 28514442, 33961781]; OMA1 (IntAct/BioGRID) [PMID 28514442, 33961781]; PLS1 (IntAct/BioGRID) [PMID 28514442, 33961781]; RSPH1 (IntAct) [PMID 35914814]; SLC27A2 (IntAct/BioGRID) [PMID 28514442, 33961781]; TNNC2 (BioGRID) [PMID 33961781]; TOP3B (BioGRID) [PMID 35748872]; UBB (IntAct/BioGRID) [PMID 28514442, 33961781].